NONHSAG043258
Homo sapiens, miEAA, NPInter mature

microRNAs (3):
hsa-miR-21-3p, hsa-miR-590-3p, hsa-miR-708-3p
